Organism: Homo sapiens
Source: Harmonizome
curated annotations of genes with biological processes

## negative regulation of planar cell polarity pathway involved in cardiac muscle tissue morphogenesis
Any process that stops, prevents, or reduces the frequency, rate or extent of planar cell polarity pathway involved in cardiac muscle tissue morphogenesis. (Gene Ontology, GO_2000151)
Genes: LRP6

## regulation of glutamate uptake involved in transmission of nerve impulse
Any process that modulates the frequency, rate or extent of the directed movement of L-glutamate into a neuron or glial cell. (Gene Ontology, GO_0051946)
Genes: PER2

## negative regulation of intrinsic apoptotic signaling pathway in response to hydrogen peroxide
Any process that stops, prevents or reduces the frequency, rate or extent of intrinsic apoptotic signaling pathway in response to hydrogen peroxide. (Gene Ontology, GO_1903751)
Genes: PARK7, PINK1

## positive regulation of lymphotoxin a production
Any process that activates or increases the frequency, rate, or extent of lymphotoxin A production. (Gene Ontology, GO_0032761)
Genes: CD86

## negative regulation of early endosome to late endosome transport
Any process that stops, prevents or reduces the frequency, rate or extent of early endosome to late endosome transport. (Gene Ontology, GO_2000642)
Genes: SNX12, SNX3

## negative regulation of cortisol secretion
Any process that stops, prevents, or reduces the frequency, rate or extent of the regulated release of cortisol from a cell. (Gene Ontology, GO_0051463)
Genes: PTPN11

## optic cup formation involved in camera-type eye development
The developmental process pertaining to the initial formation of the optic cup, a two-walled vesicle formed from the optic vesicle. (Gene Ontology, GO_0003408)
Genes: ARID1A, WNT16, WNT5A

## l-threonine catabolic process to glycine
The chemical reactions and pathways resulting in the breakdown of L-threonine (the L-enantiomer of 2-amino-3-hydroxybutyric acid) to form to form 2-amino-3-oxobutanoate, which is subsequently converted to glycine. (Gene Ontology, GO_0019518)
Genes: GCAT

## regulation of vitamin d receptor signaling pathway
Any process that modulates the frequency, rate or extent of vitamin D receptor signaling pathway activity. (Gene Ontology, GO_0070562)
Genes: CYP27B1, KANK2, MED1, SNAI2, SNW1, TRIM24

## regulation of toll-like receptor 2 signaling pathway
Any process that modulates the frequency, rate, or extent of toll-like receptor 2 signaling pathway. (Gene Ontology, GO_0034135)
Genes: F2RL1, ACOD1, LYN, NOD2, TIRAP, TNFAIP3

## negative regulation of nlrp3 inflammasome complex assembly
Any process that stops, prevents or reduces the frequency, rate or extent of NLRP3 inflammasome complex assembly. (Gene Ontology, GO_1900226)
Genes: SIRT2

## protein localization to paranode region of axon
A cellular protein localization process in which a protein is transported to, or maintained at, the paranode region of an axon. (Gene Ontology, GO_0002175)
Genes: CNTNAP1, EPB41L3, NFASC, UGT8

## negative regulation of pancreatic a cell differentiation
Any process that stops, prevents, or reduces the frequency, rate or extent of pancreatic A cell differentiation. (Gene Ontology, GO_2000227)
Genes: HES1

## amino acid import across plasma membrane
The directed movement of an amino acid from outside of a cell, across the plasma membrane and into the cytosol. (Gene Ontology, GO_0089718)
Genes: SLC7A2

## positive regulation of cardiac vascular smooth muscle cell differentiation
Any process that activates or increases the frequency, rate or extent of cardiac vascular smooth muscle cell differentiation. (Gene Ontology, GO_2000724)
Genes: MYOCD

## type b pancreatic cell differentiation
The process in which relatively unspecialized cells acquire specialized structural and/or functional features of a type B pancreatic cell. A type B pancreatic cell is a cell located towards center of the islets of Langerhans that secretes insulin. (Gene Ontology, GO_0003309)
Genes: GATA6, INSM1, PAX6, PDX1, RFX3, RFX6

## regulation of natural killer cell differentiation involved in immune response
Any process that modulates the frequency, rate or extent of natural killer cell differentiation as part of an immune response. (Gene Ontology, GO_0032826)
Genes: PGLYRP1, PGLYRP2, PGLYRP3, PGLYRP4

## positive regulation of er to golgi vesicle-mediated transport
Any process that activates or increases the frequency, rate or extent of ER to Golgi vesicle-mediated transport. (Gene Ontology, GO_1902953)
Genes: SORL1, STX18, TBC1D20

## negative regulation of protein targeting to membrane
Any process that decreases the frequency, rate or extent of the process of directing proteins towards a membrane, usually using signals contained within the protein. (Gene Ontology, GO_0090315)
Genes: DMTN, GDI1, INPP5K, ITGB1BP1, KCNE1, USP17L2

## negative regulation of skeletal muscle cell proliferation
Any process that stops, prevents, or reduces the frequency, rate or extent of skeletal muscle cell proliferation. (Gene Ontology, GO_0014859)
Genes: MSTN, SIX5

## positive regulation of neurotrophin trk receptor signaling pathway
Any process that activates or increases the frequency, rate or extent of the neurotrophin TRK receptor signaling pathway. (Gene Ontology, GO_0051388)
Genes: NGF

## bacterial-type flagellum-dependent cell motility
Cell motility due to the motion of one or more bacterial-type flagella. A bacterial-type flagellum is a motor complex composed of an extracellular helical protein filament coupled to a rotary motor embedded in the cell envelope. (Gene Ontology, GO_0071973)
Genes: DNAAF2, DRC1

## negative regulation of cysteine-type endopeptidase activity involved in execution phase of apoptosis
Any process that stops, prevents or reduces the frequency, rate or extent of cysteine-type endopeptidase activity involved in execution phase of apoptosis. (Gene Ontology, GO_2001271)
Genes: PAK2, RFFL, RNF34

## renal response to blood flow involved in circulatory renin-angiotensin regulation of systemic arterial blood pressure
The physiological response of the kidneys to a decrease in blood flow. (Gene Ontology, GO_0001999)
Genes: AGT

## inactivation of x chromosome by dna methylation
Compensating for the two-fold variation in X-chromosome:autosome ratios between sexes by a global inactivation of all, or most of, the genes on one of the X-chromosomes in the XX sex by a mechanism of DNA methylation. (Gene Ontology, GO_0060821)
Genes: SMCHD1

## glutaminyl-trnagln biosynthesis via transamidation
A tRNA aminoacylation process in which glutaminyl-tRNAGln is formed by a tRNA-dependent two-step pathway. In the first step a non-discriminating glutamyl-tRNAGlx synthetase generates the misacylated L-glutamyl-tRNAGln species, and in the second step it is amidated to the correctly charged L-glutaminyl-tRNAGln by a glutamyl-tRNAGln amidotransferase. (Gene Ontology, GO_0070681)
Genes: GATB, GATC, QRSL1

## regulation of cell communication by electrical coupling involved in cardiac conduction
Any process that modulates the frequency, rate or extent of cell communication by electrical coupling involved in cardiac conduction. (Gene Ontology, GO_1901844)
Genes: CAMK2D, CAV1, HRC, PDE4D, SRI, TRDN

## positive regulation of chronic inflammatory response
Any process that activates or increases the frequency, rate, or extent of a chronic inflammatory response. (Gene Ontology, GO_0002678)
Genes: ADORA2B, IDO1, LTA, TNF

## positive regulation of constitutive secretory pathway
Any process that activates or increases the frequency, rate or extent of constitutive secretory pathway. (Gene Ontology, GO_1903435)
Genes: RAB27A

## positive regulation of b cell tolerance induction
Any process that activates or increases the frequency, rate, or extent of B cell tolerance induction. (Gene Ontology, GO_0002663)
Genes: FOXJ1, TGFBR2


Collection: GO Biological Process Annotations
